# ZNF28 (zinc finger protein 28)

Organism: Homo sapiens
Source: ChEA3 tissue library, skin
Content: genes co-expressed with the factor in samples of this tissue

Co-expressed genes (300):
ZNF626, ZNF486, POC1B, PPP1R12A, ZNF681, ZNF708, RAB18, GCNT3, LIN7C, PARP11, ZNF525, SLC33A1, CFAP97, SMARCAD1, HSPE1P21, ZNF90, ZNF826P, TMTC3, ZNF850, NDUFB4P10, ZNF468, ARF6, SCAI, ZNF813, OCLN,
RHEX, NR5A2, ZNF22, ATCAY, ZFP14, PAPOLG, CTD-3018O17.6, CLDN12, SP4, YIPF6, TMEM170A, SKIL, BKGD, EIF4E, ZKSCAN3, HACE1, TMEM68, THAP5, CMTR2, FUT1, RAB21, OR2A15P, LYRM7, HDIP1, ZNF675,
INO80D, REST, PPP2R5E, NDUFA5, ZNF765, ZFAND1, RP11-341B24.3, UBE2B, MTND4P14, AC024067.1, ZNF714, CD2AP, ZNF644, TUBE1, STRC, C2orf69, KLHL28, ZNF724, NANOG, ZCCHC10, EAF1, ARFIP1, RBM7, SNIP1, TBL1XR1,
RNF212, CNOT7, CARNMT1, RNF217, ATF2, RP11-295B17.6, ZNG1B, DIMT1, RAB3IP, ZNF738, ZNF148, PEX13, GLB1L3, NRXN3, ZFR2, MTATP6P16, MIER3, TMEM168, TMC7, COX16, LINC02210, ZNF677, RBM27, DCTN6, RP11-548K12.9,
MOBP, AMMECR1, RASSF9, RAB33B, AKAP5, PDE8B, LRIF1, PTGR2, NUDT16L2P, AC114973.1, TMEM106B, VPS50, ZNF540, ABHD18, PTCHD1, RP5-1000K24.2, ZFAND6, FAM153A, FOXN2, QTRT2, NCMAP, ZNF605, FAM204A, RP11-819M15.1, ZNF253,
CDC20B, FAM221A, MTND5P14, CDC42SE2, KCTD6, ZNF345, MTCO2P16, CUL5, RP11-646I6.3, SSR1, SYNE4, ZBTB41, TRAPPC2, CREB1, PPIG, MTX3, ZNF101, CALM2, TMX1, CHST6, TMEM41B, CSNK1A1, SCN3B, ZNF616, LARP1B,
ZNF121, CEP57, AEBP2, QTMAN, LNX2, GTPBP10, CEP20, TMED2, RP3-369A17.6, AC006386.1, AC012005.1, KLB, ARID4B, KCNE1, PSMD5, SUDS3, CTCFL, ZNF100, ZNF599, RASSF6, SGSM1, CARF, SNAP23, GTF2H2, TMEM67,
ESCO1, DNAJB14, SLC15A2, EEF1AKMT2, CRLF3, USP46, LRIG2, YWHAQP5, RP13-565O16.2, NADK2, RASAL2, CCNT1, PGGT1B, AP006285.1, AP006285.2, TXNDC9, GHITM, NAA30, GSKIP, ARK2N, WNK3, NT5C3A, NAA35, AK7, UFM1,
NPHP1, ATP6V1D, UTP15, ZNF451, CFAP68, RP11-1016B18.1, POLI, NOS2P3, BCL2L15, ZNF93, ZNG1F, CD300LG, THAP6, ETFBKMT, CBR4, FAM135A, SNX4, CFAP92, SMIM8, DMGDH, CFHR3, FRRS1L, SRP19, BBIP1, RASGRF2,
SCAMP1, MOB1B, DGKE, CLDND1, CATSPER2, MAPK6, CAPZA2, FUT2BP, RWDD4, DCPH1, AP1S3, PHC3, CCDC62, MED4, ZNF260, PYROXD1, PRRC1, ZNF674, RP4-635E18.9, IBTK, DRAXIN, ZNF431, CLPX, RNF2, BTF3L4,
SEH1L, STAU2, CYP3A43, PPM1B, TCF23, FAM153B, PPP1R2, IMMP1L, MTFMT, ZNF169, SENP7, RP11-44F14.1, ZNF548, DNAJC16, TPTE2P2, IMPA1, RP11-809N15.3, FFAR4, PDGFC, PUS7, ST13P14, AC066692.3, PRR27, NLRP12, ZNF543,
SREK1IP1, ZDHHC6, TSLIG2, AMY2A, LZTFL1, ZNF713, COMMD2, COX20, BET1, SLC25A30, RP13-926M18.1, ONECUT3, ANAPC10, SLC13A5, MOSPD2, RP11-586D19.1, USP6, PRAC1, SLC35A3, MDS2, TMEM14A, DTWD2, ZBTB25, SNX16, SAG
